Organism: Homo sapiens
Source: Harmonizome dataset GO Molecular Function Annotations 2015
Set type: molecular function

Genes (38):
RBP7, RHO, RBP5, UGT1A4, C8G, CRABP1, IGF2R, ALDH1A2, RARA, UGT1A9, UGT2B17, PTGDS, RBP4, SERPINA5, RBP1, RBP2, LCN12, UGT1A8, CYP26C1, LRAT, ADH7, UGT1A7, CYP26B1, ADH4, OPN5,
RLBP1, RBP3, CYP26A1, UGT1A1, CRABP2, UGT1A10, UGT2B4, UGT2B15, UGT1A6, NR2F2, UGT1A3, UGT2B7, OPN4

Gene list: retinoid binding
Interacting selectively and non-covalently with retinoids, any member of a class of isoprenoids that contain or are derived from four prenyl groups linked head-to-tail. Retinoids include retinol and retinal and structurally similar natural derivatives or synthetic compounds, but need not have vitamin A activity. (Gene Ontology, GO_0005501)
Link: http://amigo.geneontology.org/amigo/term/GO:0005501
